Organism: Homo sapiens
Source: ChEA3 tissue library, ovary
Content: genes co-expressed with the factor in samples of this tissue

Co-expressed genes (300):
NCOR2, ERF, SETD1A, AHDC1, BAZ2A, PRKD2, SETD1B, KMT2B, SRCAP, POM121, MIB2, MAU2, MNT, TBC1D17, GSE1, PKD1P1, RAI1, HCFC1, CTBP1, BCL9L, ASPNAT, RAB11B, ATP13A1, EHMT1, MED16,
WDR90, DENND4B, ZNF446, RP11-1212A22.1, MEF2D, ZBTB12BP, EP400, CDC5L, PTPN23, RBM33, PLXND1, NISCH, LZTR1, VEGFB, IFT140, SBF1, NEURL4, CTC1, PTOV1, PHRF1, AKAP8L, RNF44, ZMIZ2, ULK1, FAAP100,
PCNX3, AXIN1, BRD4, ZDHHC8, WFS1, PKD1P6, CICP14, TBC1D16, CSNK1D, MYO9B, OBSCN, WDR24, ATP13A2, ZNF324, D2HGDH, KIAA2013, MEGF6, TBCD, MAP1S, SOX12, PLXNA1, CSKMT, SKI, PIGQ, CASKIN2,
PLXNB2, DHX34, SLC12A7, TTYH3, NPHP4, TMEM175, DGKQ, KLHL26, DMWD, FKBP8, FOXK1, HDAC5, GAK, PACS2, NPEPL1, ZNF142, MINK1, ZNF512B, HDAC10, SDHAP2, SGSH, TMEM201, FASN, FBXL19, TSC2,
CHERP, BTBD2, GAA, VPS51, CTXN1, WIZ, DAB2IP, GRK2, TMEM94, SPHK2, FZR1, CLDN5, RFX1, CSK, ADGRA2, GPR153, DMPK, PKN1, SCAP, CTDSP1, C1orf159, SLC22A20P, CRTC1, RUSF1, AC016739.2,
RBM14-RBM4, RAB40C, WNK2, SLC38A10, RERE, NOTCH1, INTS1, OGFOD3, CRAMP1, ANAPC2, PNPLA6, FCGR2A, ZNF316, DGKZ, RNH1, RTEL1-TNFRSF6B, MTCL2, TMEM259, NKD2, C19orf48P, HERC2, WASH3P, ARHGEF17, UBE2O, UBAP2L,
CIC, TLE5, ADRA2A, UPF1, DGCR2, MAPK9, LIMD2, ARFRP1, ZNF75A, ZNF444, RMND5B, SIX5, DNAAF5, KLF13, CYBC1, AKT1, PASK, TNFRSF25, TAF1C, KDM4B, CLPTM1, PRMT2IP, PLXNB1, GTPBP6, PRDM15,
TNK2, AC007192.4, MICALL2, GIGYF1, GLI4, ZMIZ1, SPN, ZNF710, STK25, TRAPPC12, UNKL, PLEKHM2, H2BP1, FBXL14, CDC42BPB, CLDN3, KMT2D, ZNF687, ABCA2, REXO1, RAPGEF1, FBN3, GOLGA2P7, STAB1, RBM38,
FGFRL1, DVL3, CORO1B, ZBTB12, CLCN7, WASH2P, HNRNPA1L3, CHPF, SEPTIN5, ARVCF, POLD1, AGAP1, COL6A2, AGRN, GET4, INF2, MLXIP, ZNF746, MED24, TBC1D22A, RPTOR, ARFGAP1, HDAC4, AP2A2, SCNN1D,
ZBTB45, PPP1R37, LENG8, MAN2C1, LAMA5, VPS18, MGRN1, ATN1, LRPAP1, DIP2A, FUS, CELSR1, ANKRD13D, PRPF40B, LAMB2, LRP3, TRRAP, STAT5A, ZNF618, CLIP3, TMEM8B, ZNF362, MOB2, TMEM129, NACC2,
ZC3H4, SEMA4C, TNRC18, BRF1, FBXW4, CTC-281F24.5, TMEM127, TLE3, TAB1, LTBP4, SCRIB, FAM53B, MGAT3, ARID1A, TAF1D, SIN3B, NPRL3, CAMTA2, GMPPB, POM121C, DNAJC5, SYNGAP1, CROCC, BRAT1, LIMS2,
RNASE10, PPP1R9B, ANO9, EFEMP2, LRFN3, RABL6, LTBP3, EPN1, SKIDA1, DLGAP3, ADAMTS10, SLC4A2, TESK1, VANGL2, JMJD7-PLA2G4B, FBLN2, TYK2, PARP10, NT5DC2, ENTREP3, CAPN10, NOTCH3, RNPEPL1, SREBF1, CORO7

Transcription factor: PRR12 (proline rich 12)
